regulation of cardiac muscle contraction by calcium ion signaling
Gallus gallus, Gene Ontology annotations

Any process that modulates the frequency, rate or extent of cardiac muscle contraction by changing the calcium ion signals that trigger contraction.

Identifier: GO:0010882
Synonyms: regulation of cardiac muscle contraction by calcium ion signalling
Parent terms: is a calcium-mediated signaling; is a regulation of cardiac muscle contraction
Child terms with annotated genes: regulation of cardiac muscle contraction by regulation of the release of sequestered calcium ion (9)
Aspect: biological process
Evidence codes: IBA biological aspect of ancestor; IEA electronic annotation

Genes annotated directly (4):
- ANK2 (ankyrin 2): involved in, IEA
- ATP1B1 (ATPase Na+/K+ transporting subunit beta 1): involved in, IEA
- ATP2A2 (ATPase sarcoplasmic/endoplasmic reticulum Ca2+ transporting 2): involved in, IBA
- RYR2 (ryanodine receptor 2): involved in, IEA

Further genes annotated to more specific terms (7):
GSTO2, CASQ2, DMD, CALM1, CLIC2, FKBP1A, CACNA1C
